Compound: Risedronate
Species: Homo sapiens
Database: DSigDB
Evidence: text mining of abstracts

Genes named with it (7):
- BEST1 (bestrophin 1): PMID 21312265, 21774365, 23700284, 20145427, 21983795, 19853678
- BTF3P11 (basic transcription factor 3 pseudogene 11): PMID 24692117, 23228561, 23291450, 22487394, 21659972, 21627558
- CEACAM1 (CEA cell adhesion molecule 1): PMID 23803341, 21778673, 23228561, 20221651, 20190467, 21332944
- ESR1 (estrogen receptor 1): PMID 23988275, 21719986, 20056806, 22356102, 21175240, 22466336
- FES (FES proto-oncogene, tyrosine kinase): PMID 23276703, 20817265, 24699741, 22461286, 22215028, 22392982
- PTH (parathyroid hormone): PMID 23138352, 23354115, 21521310, 22629497, 23761968, 20456336
- TCP1 (t-complex 1): PMID 19757416, 22099387, 22265062, 21914091, 21971374, 20534366
